# LDB1 (LIM domain binding 1) (part 7 of 7)

Organism: Homo sapiens
Source: GTRD 20.06
Method: at least one ChIP-seq meta-cluster of the factor in the promoter, -1000 to +100 bp from the transcription start site

Bound genes, continued:
MIR6851, KCNMA1, NBPF26, SRPK2, AC127496.4, UBE2V1, ASIC1, ENSG00000267360, PRKCH, COG4, MIR3667HG, AC068189.1, SOCS7, KALRN, SLC35E2B, FRAS1, ENSG00000120341, IDS, H1-4, FAAP24, BATF2, STK11, DUSP18, EEF1A1P23, NDUFAF6,
AGBL5, ATF7IP2, CDC25B, UBFD1, PALB2, NUDT18, IGLJ5, TAF7, CEP162, TOX, TSTD3, TMEM30CP, SPPL2C, AEN, HGH1, SH2B1, ENSG00000228044, DPP9, CISH, BMS1P4-AGAP5, PSMC1, PMS2P7, LINC01585, PANX3, ENSG00000237092,
CTNNA1, AL391335.1, AHSA2P, CLDN14-AS1, CD72, NOSIP, TSC22D4, APOBEC3B, TRAV8-2, TMEM87A, MAP3K2, ENSG00000260714, COLCA1, NDUFS3, NCBP3, BMS1P4, TMEM179B, SFTPC, AC008763.1, AL132712.1, DNAJC22, CEP55, MBD1, LOC105375924, PDXP-DT,
GHR, CIR1P3, CTSO, CYP4F29P, EXOSC7, FOXN3, MARS1, C3AR1, LOC124907725, LINC02260, NELFCD, FDFT1, RN7SKP15, ENSG00000275559, ENSG00000273654, TMEM230, RGS12, SMIM29, SLC51A, UBE2S, AFF4, MRPS23, ENSG00000239736, LINC02848, GAS2L3,
MOB4, KLHL3, SHPK, FBXW7, ENSG00000253549, ENSG00000253582, GNB3, PCSK7, RAB2A, GTF3C3, ZFAND1, MIR3928, CDKN2C, CHML, DTWD1, CDIPTOSP, STX17, LOC100505942, DHX8, RASGRP2, CARD14, MYBBP1A, SDC3, AC092279.1, TRMT13,
MIR3180-4, MYO10, TADA2B, CCL4L2, LTB4R, NOD1, SLC1A3-AS1, ALOX5, IFT46, PDXDC2P, PPRC1, ENSG00000279886, CSNK1E, TOMM20L, RGS9, EPB41L4B, AAAS, TPM3, FBXL19, RNF187, AC010201.1, TRIM65, ZC3H3, CYP2D8P, LOC100130612,
ENSG00000277465, TBC1D16, MIR640, ZNF232-AS1, LOC105370969, ENSG00000233825, SCAPER, CD55, AC233992.3, FAM86B1, MIER1, ENSG00000266950, HOXD8, OASL, RN7SL173P, MRPL43, POLR3C, ZNF711, ENSG00000254348, ABCB7, LOC124907880, AC079305.3, ENSG00000279629, ZFHX3-AS1, APP-DT,
SP1, PPARGC1A, PSEN2, ENSG00000260742, CS, MROH5, MRPL3, KLHL6, LINC02889, GXYLT1P5, TPM1, LY75, SMIM24, ENSG00000188185, TGIF1, SCMH1, ENSG00000250222, GLRX3, RPP25L, EFCAB10, PIK3CA-DT, EIF5A2, STIL, PACS1, PDCD6IP,
ENSG00000251461, ANKLE1, NFE2L1-DT, ENSG00000258311, UCN2, TBC1D1, CRAMP1, JADE1, LRRC8A, POLK, PTH2, ENSG00000246263, ENSG00000249786, ARL9, LOC124902108, CCDC169, FBXO38, LAPTM5, HSD17B4, ERAS, CXADR, RNU6-968P, RFTN1, MIR132, DIRAS1,
PLCB2, H2BC14, ENSG00000271991, MBLAC2, LOC105370460, ENSG00000203804, SNHG5, ENSG00000270330, SLC5A6, ENSG00000270811, LRRC77P, CAPNS1, DNM2, TMEM71, SLC25A15, BCAS2, GRTP1-AS1, HTRA2, ARHGAP11A, ZNF799, HSPA9, RN7SL160P, DAPP1, PITPNB, VPS13D,
MYO5B, H3C4, GATA2, PARP2, CYCSP2, MRPL18, TYW1, PPP2R1B, ENSG00000258677, MAP4K3-DT, LRWD1, NSRP1, CCDC30, TAS1R3, SH3BP5L, SUMO2, LILRA4, OTOP3, GRAMD2B, VAMP1, RNU7-46P, ARF4, MT-CO3, DYNAP, TRMT1,
AC069209.1, ENSG00000223475, ENSG00000225880, AC079447.1, DHRS3, ZMAT2, ENSG00000267750, LOC124906712, RPLP0P10, MIR3142HG, DEPDC7, ASS1, EVI2A, ENSG00000176882, PRR13, DCAF13, PRMT5, C10orf143, ATP13A1, SEM1, NATD1, VSX1, DLG2, ENSG00000245910, AKAP8L,
PRPF8, RNU12, GNA14, ATP2B1, ENSG00000227663, ENTPD4, ZSWIM2, ZNF44, PDE8A, FAUP4, ARV1, AKR1B1, OXNAD1, YAE1-DT, ATP1A4, LMAN1L, REN, PYCR2, C22orf46P, DDX39A, IDE, TRIM54, SLC16A3, CA10, LOC105375614,
PRDX4, FANCG, LRP6, ZNF436-AS1, ABT1, ENSG00000236643, ZNF518B, RAB42, TRBV8-1, PCNP, ASIC4, DLAT, CPLX3, GSTO2, OPA1, CROCC, C17orf100, FDXR, CABP1-DT, SMARCE1, ENSG00000283563, PELP1, ENSG00000242147, ENSG00000279042, SPATS2,
ZMAT3, WNT5B, LMNB2, ENSG00000275945, ENSG00000206120, EMILIN2, ISG20L2, HSD11B1L, METTL24, PCDH8, LOC105377134, ENSG00000272663, ENSG00000215464, SSBP4, PANK3, SRPK3, LINC00466, MIR7845, CD58, CHMP4B, SNORA84, PHC2, SNX24, ENSG00000231513, AL078605.1,
COA5, HEXA-AS1, AC016745.2, AC138123.1, NEU1, DOCK2, ABRAXAS2, RUFY4, LRRC37A15P, KTN1, PKMYT1, PLOD2, NKD2, RNF4, INO80E, TSKU-AS1, IP6K3, SLMAP, CCDC174, NEURL3, CAP1P2, MATCAP1, ENSG00000226942, CDC26, PPP1R16B,
AP001180.2, POLD1, SCRG1, MIR6090, SCCPDH, NEK4, AC124283.1, WDR43, PCGF6, SPATC1L, DUSP23, NUTM2B-AS1, AP001266.2, TREM1, MIR6860, KLHL42, AC016687.2, PSMA3, PROC, TMEM167A, AP001198.2, AL391069.3, PHF21A, AC130371.1, ENSG00000277830,
ERMN, MYO1E, TBC1D24, ENSG00000250346, ENPP2, GOT2, RAB8A, RALGPS1, PLD6, KMO, MYO1B, GASK1A, EHBP1, NUDT1, TMCO4, USP9X, ENSG00000242444, ENSG00000281769, MGAT2, APOBR, TMEM170A, LOC100419679, IL17RE, TRAPPC13, ID2-AS1,
MCEE, ENSG00000259003, H2BC21, RAB30, AC132872.1, LRRC32, L2HGDH, SSRP1, LDB1, AL355075.3, ENSG00000259943, ENSG00000280607, CTR9, DNASE1L1, ENSG00000269303, POLR1HASP, AP001437.1, WNT10A, TULP4, MIR188, ATP2A2, MACF1, HYMAI, GPCPD1, LRRC3,
GAR1-DT, TXN, TMEM145, AL354919.2, URM1, SNHG1, AC004528.1, PRELID2, PRKRIP1, SIRT7, STXBP5L, STX18, GPRC5C, ENSG00000232736, LINC00488, GCC2-AS1, ULK4, LOC124904048, ATG5, LYN, POLDIP2, HVCN1, ANAPC15, DPH6, DBIL5P,
AKTIP, SNORD4A, ASIC3, EML6, GTF2H5, SLC27A1, AC026202.2, GFAP, SEC61G, ENSG00000273112, ZZZ3, CRAT, CASP4, GTF2I, SNHG17, ORC1, LATS1, CD1E, PIP4P1, PALS1, AL139161.1, WDR62, COMP, TRIP12, BCL2A1,
FXYD5, LIAS, MACO1, CD99L2, NFS1, RPL26P29, AC090948.2, VCF2, ENSG00000231976, SPARC, AHI1-DT, ENSG00000231187, CREB3, RPL13AP12, ADGRF3, MIR130AHG, ENSG00000228506, FAM170B-AS1, MIR301B, MIR142HG, ASAP3, LINC01671, SELENON, SERPINB9, INSIG2,
MTG1, GABARAPL2, CRIPT, RNF26, SNORD86, OR5BS1, CLCNKA, ZCRB1, OSER1-DT, IFT81, TPGS1, ZNF839, DAXX, C3orf49, AC021087.4, UVSSA, LDC1P, AP003385.3, ENSG00000279164, ENSG00000226440, TXLNG, AC064805.1, CYCSP23, CPN2, ZNF620,
ATP6V0D1-DT, NTNG2, POLR2D, NIPSNAP3B, IKBKB-DT, WDTC1, LINC00460, AC007513.1, RETREG2, AIF1L, ELMO1, AC020765.2, CFAP70, CA14, DDX49, ENSG00000261220, NDUFA7, CD68, ODR4, ZNF341, LRRC37A3, AC090607.5, MYO15B, MT-CYB, NQO1-AS1,
PACSIN1, LHX4, ENSG00000237352, ZNF264, UTP15, UBE2V2, FEN1, ST7-AS2, MIR760, TNFRSF13C, STOX2, GGH, ENSG00000227508, ABCB9, ENSG00000229291, IFT74-AS1, MRPL53, ZNHIT6, EFCAB13, LIN28B-AS1, MFAP3, ENSG00000275386, PPP1R16A, DYNC2H1, TTC39C,
IQCB1, DNAAF3, AP000432.1, BAMBI, MRM2, USH1C, MRPS9, MYL11, ZCCHC24, SLC43A2, SLC7A11, THAP7, ZNF774, FRMPD1, DYDC1, XRCC4, TMEM209, FSBP, TMEM216, SRSF4, QNG1, ENSG00000248727, AL663074.1, AP001189.5, MATCAP2,
ENSG00000232963, AC027601.3, SLC1A2, ERP29, ACADVL, MXD4, PHKG2, SF3B4, HSP90B1, ZNF334, ZNF322, TRPM4, CTNNBIP1, RP9P, TRBV10-3, AL031289.1, G3BP2, TMED4, FCHSD2, SF3B6, ENSG00000276784, EDIL3, CPQ, FBXO21, AC111194.1,
LINC03123, MIR4515, H1-9P, LOC124900268, SNHG15, AP001429.1, RAPGEF6, LOH12CR2, MFSD11, ST3GAL5, SAG, MOSPD2, DPF2, FAM25EP, AP001628.2, SNORD27, ZBTB44, TOB2, OAT, LOC124901355, MACROD2, NDUFA2, ZNF559-ZNF177, TRIM47, PGAM5,
H3P42, PXDN, IBA57, LINC02683, ENSG00000277511, ARL11, MIR4447, PPP2R5A, AC034102.3, RGL1, AL354836.1, ENSG00000233236, NSUN5P2, PLRG1, PPARA, CYP26A1, AC008750.5, TMEM263, ENSG00000250923, SNRPA1-DT, RNU1-38P, FAM234A, SIRT3, ENSG00000273179, PRKDC,
TMED2, ENSG00000250061, ZNG1E, LZTR1, VAV2, PMFBP1, GUCY2D, SLC22A11, PPP1R14A, AHI1, UFD1, COA8, PDXP, NLRX1, SCAT8, KMT2B, CKAP2L, RN7SL705P, ENSG00000144785, MIR1915, CYB5R4, GP9, CFDP1, RMC1, PYGL,
CCRL2, CIB4, TRAPPC12, HSPE1-MOB4, ACTR10, PREX2, LILRA2, SIPA1L1, ENSG00000231417, PHKB, C1orf159, MTARC1, ENSG00000251435, OTUB1, ENSG00000269243, ZNF551, ENSG00000231170, NPY5R, ENSG00000176659, CPAP, ZBTB46, GADD45A, PLPP3, ERP44, C19orf44,
ENSG00000258999, GUSB, FA2H, ENSG00000197099, DTX2P1-UPK3BP1-PMS2P11, GMEB2, SCLY, ENSG00000234636, TRIM41, CYP27B1, ZNF75D, ENSG00000270177, PRKRA, PARD6A, LINC00853, QDPR, IPO9-AS1, ENSG00000246095, SLC25A25, ABCA2, SEMA4C, ENSG00000269961, RBM44, SYTL2, SDF2,
BTBD9, AL135818.1, ZBTB4, AC010207.1, RPS12, OSBPL8, ENSG00000225969, MSH5-SAPCD1, SGCA, LIPT2, MIR223HG, MRPL28, SNHG25, ATP1A3, AHNAK, ENSG00000260776, CDC14A, POLN, PRANCR, ERCC8, DEFB130D, TRAPPC5, ANKRD27, RNU6-995P, TCIRG1,
CFAP58, RREB1, TIGD3, BIN2, PSAT1, ELMOD3, TEX30, TMEM53, A2M-AS1, BUD13-DT, MIR4754, C1QBP, PFKFB4, GLYATL1-AS1, DYM, AC020661.2, SESN3, DNAJC7, JPT2, LNPK, ENSG00000151327, DNAJC2, CCDC66, KBTBD2, ZNF224,
DCLRE1C, MLYCD, ENSG00000249741, MAP3K14, SAT1-DT, NIT1, ANAPC16, FBXL18, AURKA, DDHD1-DT, ATP11B, RNF2, TMX1, LOC101927609, RIPK1, ENSG00000271855, RHOT1, CD22, VCPIP1, PTGER3, CIRSR, LIFR-AS1, MTERF2, ENSG00000269307, DHRS12,
LAMTOR5-AS1, ABHD14A, ZNF670-ZNF695, LOC105369908, MAU2, KLC2, PGM3, RNF19A, ATG16L2, PEX12, AC009133.4, CLEC4D, DNAJC4, CFAP97D1, ENSG00000267618, AP006333.1, LOC100130357, DGKQ, ENSG00000263020, NDUFB2, ARRB2, SLC37A2, FKBP9, ZNF217, MAGI2-AS3,
CEP128, DIO1, CCDC106, CMPK2, AC026202.3, TTLL1, RRM2B, PSMC6, NDUFA5, GDI2, MTIF2, RCAN2, DNAJB5, RPA3, MRS2, AC073508.3, ZNF383, TOLLIP, ENSG00000279063, SAMHD1, SH2D5, DNAH2, SEC23A-AS1, SPMIP4, TCP11L2,
LYPLAL1-DT, ENSG00000269921, RAPGEF4, TP73, GUCD1, PCGF3, RUVBL2, ARFGEF1-DT, FKBP7, EFCAB11, MKNK2, CRMP1, DUSP15, ANKRD13C-DT, PIF1, AC021594.1, CCDC134, GNA13, GSDMD, TLN1, AC022509.3, UAP1L1, SEMA5B, ENSG00000267261, LRRC56,
FGF9, CISD2, AC108134.2, TUBGCP2, SPOCD1, ENSG00000255145, TIMMDC1, SH2B2, PARD6G, SNX16, KRTAP16-1, C8orf90, CLN5, TOMM70, WNT10B, MARCHF5, JPX, PLEKHN1, ACO2, SARS2, FKBP14, ENSG00000264845, ENSG00000231906, ENSG00000188365, PRKX,
THOC6, FHL3, ASH1L, ENSG00000219329, NDUFA13, AC117498.1, ENSG00000272192, MUC6, POLG-DT, ERICH6-AS1, SMC5, NUP133, LARS2, OGFOD1, AL356489.1, MSANTD3, TMF1, ZNF692, YPEL2, COPB2, FAABTP, ENSG00000251535, SNORA56, PRKAG1, ENSG00000230515,
GHDC, Z82196.1, CDC50A, FSCN2, ANAPC4, CTDSP2, AC018653.3, AC008539.1, TRAPPC1, ENSG00000260735, TMEM191A, AL138895.1, KATNAL1, SCG5, ST6GALNAC6, ENSG00000279173, ENSG00000268140, SLC4A5, KRCC1, CSGALNACT2-DT, PMVK, CDC23, RTEL1-TNFRSF6B, PHF2, DUSP22,
ANXA11, IQANK1, ENSG00000213877, AL353622.2, MCM6, EIF2B4, WDR46, LOC101929657, ENSG00000259333, ENSG00000120709, NKAIN4, RNF135, ZNF599, C3orf70, VAMP7, ZFPM2, ACO1, ENSG00000277524, HAUS3, PIGN, MARCHF2, ENSG00000231265, KDM1B, RNFT1, PTCH2,
THOP1, ENSG00000259349, ASPM, NUDT9, ENSG00000226577, GRAMD1A, CMTM3, MTMR8, ZNF691, TRMT2A, ARHGEF2, LIPH, ENSG00000248993, TMEM9B, LRRC70, MIR4479, SCP2, PAN2, ENSG00000253603, SRD5A3, LINC02321, AC068025.1, SNRPD2, SNPH, SLC6A13,
PTAR1, ENSG00000236514, CSDC2, NPHS1, MIA2, PER1, LOC124904411, ENSG00000271361, RPUSD2, IGLV3-17, RPL13, ZNF311, ENSG00000253266, NAT1, NORAD, PPP1R35-AS1, TMEM42, GDPD1, SEMA6A, DNAJB9, PID1, UBE2C, GRHPR, ENSG00000268858, MIR4727,
POP1, ADH5, SREK1, RABGGTA, LOC401442, DMAP1, CASC16, CAMK4, LRRC53, SLC1A7, ENSG00000237276, ENSG00000263798, MTMR4, CCDC57, LRTM2, ABCD2, RPF1, MSANTD2-AS1, MTX1, RNASE4, LOC124903667, KDM7A, TMEM229A, GS1-24F4.2, DDX60L,
CSE1L-DT, ENSG00000256851, NFIB, LOC127814295, PCYT1A, UBXN10, CCM2, IL4R, RECQL4, TBC1D19, MALAT1, SLC25A13, PRRG2, ZNF669, SPEG, CORO1B, SLC6A12-AS1, ZNF219, AC027031.2, SLC37A1, UBE2A, PTX4, MIR6763, NCOR1, ANKRD49,
KCNB2, NCK1-DT, WNK1, TMEM69, CRYBB1, DOCK3, PMM1, SEPTIN2, MYH11, ENSG00000223734, RPP40, TMEM40, ZSCAN21, PACSIN2, CALD1, CLPSL2, RPL23AP79, ENSG00000236960, ZNF749, HEMK1, GAL, DNAI7, MAGT1, ENSG00000246877, TMEM126A,
RNU7-27P, LINC02247, ITGB1BP2, ENSG00000267583, OPRM1, PRDM10, LMNTD2, ENY2, LINC00661, ENSG00000177822, NLRP4, RPL28, CLEC12A, IPO13, ENSG00000279551, AC011445.2, MANSC1, UBL4A, MIR638, RNU2-60P, LUCAT1, SLC12A7, ENSG00000263917, SRPRB, OTULIN,
VPS41, SLC9B1, KLHL28, DDA1, SLC25A29, SSBP3, ZNF611, ISY1-RAB43, NRBP1, C11orf58, AL158151.3, THAP3, LSM2, COG1, PRIM2, ENSG00000258623, PEX26, INTS3, TIMM10, TPM2, CALR, HSD17B12, CARMIL2P1, LINC00636, MS4A3,
ENSG00000136315, DNMT3A, ZNF860, LOC105370921, FRS2, ABHD18, MTA2, INIP, ZNF852, ENSG00000277142, RBL2, BBX, CHRNB4, ENSG00000240350, NR2C1, SPPL3, NCK1, NCKIPSD, PALM, GALK1, ADAMTS7, SH3BGRL2, BZW1-AS1, HTR3D, SLC5A5,
HIBCH, ARPC2, DPM1, SRFBP1, AC103952.1, GATA3, CUL2, CPNE1, LINC01392, FLVCR1-DT, CFAP144, PSMA4, YBX1, SKA3, MIR4525, EHBP1L1, GBA1, GPANK1, SNAP23, CERS4, ZNF318, CCNE1, NCBP2AS2, BRCC3, EIF4G1,
DDX46, RTTN, CGRRF1, ZSWIM6, PDK1, MIR5093, LOC105370103, CRACDL, CRYZ, ENSG00000274760, ZNF616, PTCH1, ENSG00000270344, AL390195.2, CCDC191, ENSG00000228829, ARNT2-AS3, BMP8A, RNU6-696P, TRAPPC11, BARD1, MB21D2, POLR2L, ENSG00000198106, DISP3,
BLTP3B-DT, TXNDC9, FBXO45, SAMD9, AC020978.4, AC002310.4, TAT-AS1, SLC12A2-DT, AL365181.1, STKLD1, ZNF710, IQCH-AS1, MAPKAPK5-AS1, CHD3, TTC5, CEP131, DUSP8, ENSG00000259753, PRTG, ELOA2, SENP1, ENSG00000273015, MYADM, DHX30, DEGS1,
PFN2, FCGR1BP, C5orf24, RN7SKP92, AC006027.1, DDX41, ENSG00000249019, SCFD2, ATP5ME, LOC105375878, DBI, SERPINH1, RNF10, CDKN3, WNT2, LRRC8D, CA13, TAGAP-AS1, C3, CDYL-AS1, NTAN1, AC112236.2, ATP5PO, LINC02288, IMPA2,
PTPN14, AP003068.3, ZPR1, CRELD2, C1orf74, ALKBH8, NKX6-1, MASTL, ELL, PSMB9, ZC3H6, ENSG00000226767, CCDC59, METTL18, RXFP4, ATXN10, DTNB, AL645939.4, ENSG00000260233, MCU, CA5B, H2AC17, DROSHA, ATL2, ENSG00000272205,
RER1, PPP1R35, PTGES2, CNTD1, SLC30A6, TTC21B, MCL1, LINC00620, ENSG00000227087, WDFY1, ZSCAN5A, ZDHHC9, DBNDD2, RADIL, DNAJC27, RNVU1-3, RN7SL145P, HSBP1, KRTAP5-1, INHA, HIPK3, AC095057.2, ENSG00000272086, LOC613206, ADARB2,
CEACAM19, YARS1, SFR1, MAN2A2, TCP1, GSTZ1, VPS11, ENSG00000228917, INTS10, FZD2, ZNF365, AC239803.1, ZNF630, SCPEP1, ITPKC, SDS, ACAP3, CCZ1B, AC004584.3, AC091493.1, SNF8, PCLAF, P2RY1, TPMT, ADARB2-AS1,
DENND2B, SIX3, ENSG00000224311, WNT7B, SCNN1A, MIX23, AC097639.1, MNAT1, AC135178.6, UMODL1, SCN5A, SLC35G1, ERI3-IT1, AL031587.4, ZRANB3, ENSG00000225690, CD70, AC025580.3, NDUFB7, AC005920.4, AL360012.1, TSR2, IFT54, MIR186, SDHAP4,
LZTS1, CAMTA1, AC009054.1, RFX3, OR4X2, ENSG00000225979, SLC9A8, KCTD13, AC005154.3, ANKHD1, BEAN1, FNDC11, TCF4, SYS1-DBNDD2, CCDC43, VMAC, TRAV14DV4, AP001107.3, C11orf98P3, AP001453.2, CDK5R1, ENSG00000255835, TTC6, MYCBP2, DKFZP434A062,
CCR1, NPM1, AC008667.4, EFNB2, IGLV11-55, TTLL13, RAP1GAP2, AC010463.2, RFPL2, CDKN1B, ENSG00000228293, RNU6ATAC9P, ERCC5, RPL7AP32, AC127521.1, HADHA, AC116021.1, PCTP, OPRL1, AP1G2, NDST3, CD320, DYNLT1, TG, ENSG00000166848,
TLE7, AC102953.2, TMTC4, ERCC3, DLL3, AUNIP, PHF7, CCL22, KMT5C, RPS20P20, PLXNA2, B3GALT9, DNAJA3, RNF170, PLEKHA8P1, CBX1, ENSG00000275871, PRECSIT, NXPH4, HLX-AS1, BHLHE40-AS1, SCGB3A1, FAM169BP, ZNF569, AMHR2,
CABP1, FAM25BP, PODXL, ZNF582-DT, SRRT, EXOC3L1, ARL2BP, RABEP2, RBFOX3, ZNF124, THEM4, LRRC75A, RIMKLB, AC010973.2, TNS3, MIF, AAGAB, KLHL21, RTL8B, ENSG00000249334, PPP2R2A, SGSH, ENSG00000253917, TRPC5OS, TMOD2,
DRAM2, CAPN9, ENSG00000235944, ENSG00000241907, BTLA, ETF1, CTSH, NFIX, PHF12, TMEFF2, NCF4, RAE1, MICAL3, PCYOX1, LOC124902923, C11orf71, LXN, KLHDC3, ENSG00000272931, AC026124.2, SFPQ, TRMU, AC091180.3, SDF4, MRPS21,
PLK1, CASP9, LIPT1, ODF2L, ARHGEF1, CTSZ, AC126773.6, MRPS18B, CCDC9B, MIR4674, PIH1D2, HMGN4, SLK, TIAF1, SUGT1P4-STRA6LP, TRIM5, CCNB3, BCAT1, ERI1, AL731555.1, HASPIN, AC010271.2, RNU4-9P, ENSG00000258790, KBTBD7,
GDPD5, RN7SL432P, KCNA2, AC079414.1, AKR1D1, NR3C1, SACK1D, PLPP1, RUSF1, PPP1CA, PAFAH2, MAPK10, NEIL1, NLGN2, TMEM63B, C5orf22, ARIH2, GCA, GEMIN6, CNEP1R1, BMERB1, CHMP5, ENSG00000279348, SKIDA1, WT1-AS,
P2RY10, PIK3R5-DT, MIR548AW, POLR3B, SCARA5, ENSG00000184220, KCNIP2-AS1, DRG2, AACS, ENSG00000272476, ZSCAN12, ZDHHC7, HILPDA, CCDC137, ENSG00000265008, YAF2, FAM220A, PREB, CLUL1, ABHD4, CEBPZ, HLA-DMB, RPSAP40, CACNA1H, NEDD4,
PVT1, TFG, C1orf56, RPUSD1, ENSG00000249189, BCL7B, DGKH, ERVW-1, GOLGA8B, XPC, ZNF724, VASP, PCSK6-AS1, CBX5, LINC00937, SGTB, MROH1, RRP1B, AGBL5-AS1, AC092431.1, HPS6, NUDT19, ITPRIPL2, TMEFF1, DHDDS,
VAV3-AS1, QPCT, UBXN2B, IGF2BP3, ENSG00000258404, NCAPD2, POU3F1, SEMA4F, HSF4, FLT3LG, WDR38, SPR, NUP107, ZNF791, ENSG00000249590, TANC1, BTG1, CDKL1, NDUFV1-DT, BECN1, PDE4B, LOC100507053, RSPH3, ZNF467, ENSG00000237361,
SMPD3, DLX2, POMGNT2, SLC25A33, SUPT16H, AHCTF1, BRAF, CCNY, NPR3, TIGD5, DDX1, AC005972.3, ENSG00000237945, CC2D1A, RASSF5, KDM6B, C17orf107, CLEC10A, LOC101929566, LINC01815, RPL23AP21, WDR20, ENSG00000271180, DLG1, PET117,
GOLGA2, SMASR, MAP4K4, ENSG00000145979, POFUT2, TNPO2, MTF1, CDK1, ACBD4, LINC02028, TMEM11, KRT18P61, RSRC2, ENSG00000277108, RALA, ENSG00000238018, DLG4, PDLIM7, AL139035.1, ICE1, HSPBAP1, MESP2, RBM4B, METTL14, MED13L,
CD79B, BX323046.1, KCTD11, DDX52, BAX, ARGLU1, CCDC63, ARHGEF40, TM6SF1, AL592166.1, ISCA2, STK17B, ENSG00000253258, FHOD1, MRPS18A, LOC100506474, VPS26C, MTHFS, LOC100419293, ZNF627, TBXA2R, AP001269.4, RNF169, FAM89B, CDK12,
RPS17P1, LOC100128362, ZNF543, NINJ2, RPL17-C18orf32, EOMES, LINC01262, FADS1, DHX58, AKT3, PISD, DUBR, ENSG00000213443, TULP3, MIR3945HG, DTD1, SLC43A3, TEAD3, ADD3, ZNF552, MMAB, DNAH1, TTC7A, GLS, RNA5SP60,
LOC124904613, CHTF18, PEBP4, MRPL41, ATP1B3, ANKRD13B, PLCG1, LOC124906140, KCNC4-DT, ZNF286A, CHKA, AP001046.1, DPY19L1, CFAP418, IL1B, VAV3, ENSG00000255966, THAP12, OSGIN1, ADGRE3, ENSG00000179342, TPRKB, NDST2, AC004771.3, RNF216P1,
ZNF778-DT, NCKAP5L, SYS1, DBF4, SNHG19, SPCS2, ENSG00000256917, ENSG00000244301, NELFE, ARVCF, SPAG8, AC015813.4, RMI2, LINC01679, C15orf61, TTC22, TMEM67, AC016876.3, AC007950.2, PREX1, CEMIP2, RBM26, MIR6772, AL450990.1, LIN7B,
HLF, H2BC6, ENSG00000259132, GPR180, TMEM62, SACK1H, EIF3K, SHISAL2A, AC080013.5, ENSG00000259799, HHIPL2, HEY2-AS1, SNORA3A, VPS36, GCSAML, ENSG00000259059, ALAS1, MIR1284, ERLN, GLT8D2, SUGT1-DT, VARS1, EFHC1, SAXO6, CD99,
CDK5R2, C1D, CRPPA, PTPN22, PPAT, FOXO3, ENSG00000254621, EGR3, AC004854.2, GJC3, TDG, NLK, PGA5, SP140L, LRP10, C1QTNF3, ARNT2, LGR4, BATF3, ABHD11, LOC101927687, CLUH, ENSG00000250938, CRYBG1-AS1, PLIN4,
DNHD1, ST6GALNAC3, COPS2, AP003119.1, SYPL1, PRNP, KLF15, DLEU2, RASGRF1, AMN1, ENSG00000257327, SRC, ATXN2, ZDHHC4, TMX4, SLC25A14, LPAR6, TMPO, HOXA13, ENSG00000262099, MAP1LC3B, MCCC1, CNDP2, RTKN, PNP,
MIR3154, TMCO1, AC078883.2, COMMD5, PDIA6, SAMD8, UBE2E1, ECM1, POLG2, ERBB2, H2AC11, ELAPOR2, ARRB1, RPL17, MFAP1, MED27, RPL31P21, CORO6, PPIAP49, SEMA7A, ENSG00000226098, MYADML, PRUNE2, SLC10A3, RPL35AP,
RRN3, ST8SIA1, ENSG00000262304, ZRANB2, SMNDC1, SLC35C1, ZNF718, WDFY4, LOXHD1, ZNF764, ANKHD1-EIF4EBP3, SNRNP200, ENSG00000268061, INTS6L-AS1, TBC1D9, CYP20A1, IFNAR2-IL10RB, SMIM5, PLAUR, ENSG00000258655, SLC68A1, GPX2, CLIP2, SMAD6, CALCOCO1,
PHAF1, FAM133B, AK2, ENSG00000240790, ZBTB16, ZNF385A, FAM151B-DT, TMED9, RBM5, C1QTNF12, ARF5, IL6ST-DT, NHERF1, AL008635.1, RANBP17, RNASE2, YIPF6, SHC4, ENSG00000169093, MFSD6, SNRPD1, JTB-DT, KBTBD3, GBF1, SLCO4C1,
KIAA1217, RAB3GAP2, SH3RF1, TMEM191C, PA2G4, AL157904.1, TMEM97, HEIH, ENSG00000180663, GGA3, MIPEPP3, WASHC2C, LOC124902828, RPL13P5, ZNF654, KLC4, AL353801.3, FKBP3, ELK1P1, SNORA52, TRPM7, ANKRD39, LINC00662, ECHDC3, GLUD1P3,
MYC, ENSG00000268157, BRF2, PER2, PTK7, STAM, EXD3, KIF23-AS1, AC147067.1, RNU4ATAC, BORCS8, PIERCE1, RNU6-112P, ENSG00000278400, ENSA, ENSG00000185168, GRK5, AC090115.1, NEK11, PPP2R3C, ENSG00000242062, ENSG00000272146, ZFP90, AL354892.1, ISCA1,
IBTK, OSBP, AL138762.1, AL359232.1, TAF9B, AC007250.1, ENSG00000261884, PAPOLG, RPL10, RPS25P10, STAP2, TBC1D5, LINC02259, TLR6, EPOR, ANXA7, LINC00200, WDR41, AC005845.1, MTHFD2, USP40, ENSG00000255254, NRARP, FBH1, GPER1,
KLF3, HMBS, C1orf174, SCMH1-DT, ZNF592, FKBP11, TMEM109-DT, APBB1, SYBU, TAF1C, PLD3, OGDHL, TMBIM1, GGTA1, CPSF7, LINC02249, EFR3A, ENSG00000271857, HAVCR2, AC016405.2, ENSG00000167774, MT-ND6, SCN4B, CCER2, GATAD1,
RNPEP, MRPS11, GNL3L, SLC7A6, PSMD9, PC, NOP58, ADAMTS10, RTN3, SPTBN5, PNN, MAGI3, RPS26, ENSG00000242735, AC114737.3, WDR55, GPBP1L1, MGME1, ENSG00000064489, ENSG00000253799, DPY19L2P4, UBAP1, LINC02175, MROH6, RAD52,
AC231533.1, PRICKLE1, CYTL1, KIFAP3, FOXA1, ZNF382, KRABD4, SLFNL1-AS1, ESPL1, NUDT8, AP002478.2, NICOL1, ENSG00000273512, DIPK2A, RARS2, ITM2C, STBD1, ENSG00000226386, LOC124903852, ENSG00000231739, FBXO48, RIN1, C1orf198, CFD, ATP8B4,
KRT10-AS1, ENSG00000262879, BSN, ENSG00000203709, GYG1, WDR76, ENSG00000272081, CLP1, NUBP1, TAF2, MOCS3, TREM2, GLYR1, ACTR3B, ENSG00000125695, PRKAB1-AS1, SYCP2, ZBTB44-DT, SETD4, ASRGL1, TRAF3IP3, ENSG00000233509, MAP3K20, AFDN, RPS25,
ALDH7A1, ALK, SLC14A1, ENSG00000279306, EXTL3-AS1, KIFC3, KDM2B, KCNS1, RPL10P15, PHF11, ZNFX1, UFC1, TMEM144, TMEM131, ENSG00000264300, ANKRD2, MIR1302-3, PPP1R37, HSPE1, HDAC9, RBAKDN, AC105219.3, LINC01485, ENSG00000277072, ENSG00000280304,
WDR1, AC000403.1, HECTD1, HMGB2, MIR6746, VMA22, CPAMD8, OAF, ENSG00000214826, COA7, TCEA2, ENSG00000255236, AC078802.1, AMZ2, CLU, SBF1, MSRB1, AC099684.3, ENSG00000213999, AC135782.2, PPP1CC, PRH1-PRR4, ENSG00000267292, COQ5, RNF150,
AP001318.1, EVX1-AS, HMGN2, AVP, EME2, NRXN2, ENSG00000259687, THOC1, AL121985.1, ENSG00000273217, ENSG00000267125, DYM-AS1, KPNA4, MIR4530, NDUFB4, VDAC3, ENSG00000223741, ENSG00000230310, ITGA4, C16orf95-DT, ENSG00000273537, ARMC5, HCN3, ARMH4, TNFRSF1A,
NAAA, MEF2C-AS2, ENSG00000206417, PLAC8, STAT3, B3GALT4, AC093249.2, ZFP41, KIF1B, TAF10, TVP23B, MAFF, ENSG00000272502, AC131956.2, MC5R, PWWP2A, NDUFAF1, LRP12, TIMM8A, NIPSNAP1, SULT1C2, SLC17A7, MS4A4A, GALE, CTHRC1,
ENSG00000253720, ATP5MC2, ATP2B4, ENSG00000261595, CWC25, KHDRBS3, ENSG00000181222, CBX3, MAP2K5-DT, RBM39, ENSG00000272772, DLGAP1-AS6, PRPF19, GANC, PFKFB3-AS1, UNC50, HOXB-AS1, MOAP1, MCF2L, SERPINB8, USP49, ZNF146, ENSG00000267375, APC, PHB2,
P3H3, ZBTB14, POLE2, ADGRV1, ENSG00000230658, HAMP, USP27X, CCL28, MUC20, CGREF1, EBAG9, SLC9B2, IPO11, YJU2B, ALDOA, SNORD95, FAIM2, YBEY, ENSG00000227589, PABIR3, NCF2, SH3GLB2, ADAMTSL5, ERICH1, ENSG00000253320,
AL050344.1, AL121578.3, MAPK1IP1L, NTRK1, OXA1L, LAMA4, CCDC172, ENSG00000279259, SRPK1, ENSG00000230555, KIFBP, TMEM161B-DT, AC074050.2, CSNK2A1, GTSE1, C19orf12, ADAMTSL4-AS2, ZNF609, AC015871.4, ZNF598, RNU6-148P, SLAMF7, NUP210, ENSG00000250869, ENSG00000257065,
NOG, PIK3CD-AS1, FANK1, CASTOR2, ZNF397, ENSG00000163156, U62317.1, SLC2A4, TNFSF13, FBXO6, ZYX, KCNJ16, FZD9, RNU4-2, ZNF274, MIR140, TUBB8P7, LINC02029, PI4KB, AL592295.4, DPM3, PPP1R14B, ADAM22, LINC01003, KRTAP5-AS1,
MRGPRX2, IFT20, HDAC4-AS1, ENSG00000260774, GLUL, ENSG00000274154, DCLRE1A, PLA2G4C, ENSG00000254286, CFP, APMAP, ANLN, SMAP2, PPP1R18, VPS33B, ANXA9, JMJD7, SCYL1, AC007220.1, STAMBPL1, DPYSL2, PGPEP1, PTPMT1, TAF8, ENSG00000223774,
VPS54, HSD17B11, ENSG00000258653, ELOC, ENSG00000229947, ARL17A, AVEN, MARF1, MEN1, IFT70B, BTBD10, SIRPB1, RAB3IL1, DYNC1LI2-DT, LOC124900243, LOC100130548, SLC25A26, ENSG00000237879, SIX1, ITM2B, DNMT3B, AL031710.2, SRCAP-AS1, MIR138-2, IGLV3-21,
TDP1, LINC02236, AGPS-DT, ABHD2, SLC9A3, ENSG00000223714, MLF2, MIR3174, RD3, ACSL6, GTPBP1, PSMB8-AS1, GMPR2, CACNB1, GCDH, AL359881.3, AL513122.2, SVIL-AS1, LPIN3, ENSG00000244300, TMEM170B, GPR3, ENO2, LINC02870, ENSG00000278020,
LINC01460, ENSG00000267426, PLCL1, GABPA, PSMF1, NBPF15, ENSG00000182351, RASGRP1, ECD
